actin cytoskeleton organization
Gallus gallus, Gene Ontology annotations

A process that is carried out at the cellular level which results in the assembly, arrangement of constituent parts, or disassembly of cytoskeletal structures comprising actin filaments and their associated proteins.

Identifier: GO:0030036
Synonyms: actin cytoskeleton organisation
Parent terms: is a cytoskeleton organization; is a actin filament-based process
Child terms with annotated genes: actin filament organization (188); cortical actin cytoskeleton organization (22); establishment or maintenance of actin cytoskeleton polarity (1); actomyosin structure organization (75); myosin filament organization (5); postsynaptic actin cytoskeleton organization (9); presynaptic actin cytoskeleton organization (3)
Aspect: biological process
Evidence codes: IBA biological aspect of ancestor; IEA electronic annotation; ISS sequence or structural similarity; TAS traceable author statement

Genes annotated directly (9):
- AGRN (agrin): involved in, TAS PMID:19139104
- BCL6 (BCL6 transcription repressor): involved in, ISS PMID:15860730
- CDC42 (cell division cycle 42): involved in, ISS; IEA
- CTTN (cortactin): involved in, ISS
- DTNBP1 (dystrobrevin binding protein 1): involved in, ISS
- MICALL2 (MICAL like 2): involved in, IBA; IEA
- MYH9 (myosin, heavy chain 9, non-muscle): involved in, IEA; ISS PMID:1912569
- PHACTR4 (phosphatase and actin regulator 4): involved in, IBA; IEA; ISS
- SPTBN1 (spectrin beta, non-erythrocytic 1): involved in, IBA; IEA

Genes annotated directly: involved in, IEA (70):
A0A8V0WZE4, ABL1, ABRA, ADD2, ARFIP2, ASB2, ATP2C1, BRSK1, CDC42EP2, CLDN19, CORO1B, CORO7, CRK, DAAM1, DAAM2, DIAPH2, DIAPH3, DMTN, ELMO1, EZR, FARP2, FER, FGF10, FHDC1, FHOD1,
FHOD3, FLNB, FMN1, FMN2, FMNL1, FMNL2, FOXJ1, GAS2L3, GRID2IP, GSN, HMCN1, INF2, INSRR, KANK1, KIT, LMOD2, LOC107049717, LOC121108098, LOC419333, MKL1, MKLN1, NF2, NPHS2, NUAK2, PACSIN2,
PAK1, PFN2, PFN3, PIP5K1A, PKP3, POF1B, PTK7, RAP2A, RHOJ, RHOQ, ROCK1, S1PR1, S1PR2, SPIRE1, SPIRE2, TBCK, TNIK, TSTD1, WASF1, XIRP1

Genes annotated directly: involved in, IBA (57):
A0A8V0XRS1 ACAP1 ACAP2 ACAP3 ACTN1 ACTN2 ACTN4 AMOT AMOTL1 AMOTL2 ARHGEF10 ARHGEF10L CAPZA1 CAPZA2 CAPZA3 DLC1 EHBP1 EHBP1L1 FHL3 LDB3 LIMK1 LIMK2 LIX1 LIX1L LOC421441
LOC427783 MICAL2 MICAL3 MICALL1 OPHN1 PDLIM3 PDLIM4 PDLIM5 PDLIM7 PHACTR2 PHACTR3 SIPA1L1 SMTN SMTNL1 SMTNL2 SPECC1 SPECC1L SPTAN1 SPTB SPTBN2 SPTBN5 SSH1 SSH2 SSH3 STARD13
STARD8 TESK1 TESK2 THSD7A THSD7B TLN1 TLN2

Genes annotated directly: involved in, IEA; ISS (4):
SRF, PTPN1, PHACTR1, ANXA1

Genes annotated directly: involved in, IEA; IBA (7):
- CAPZB (capping actin protein of muscle Z-line beta subunit)
- PARVA (parvin alpha)
- PARVB (parvin beta)
- PARVG (parvin gamma)
- WASF2 (WAS protein family member 2)
- WASF3 (WASP family member 3)
- WASF3L (WASP family member 3 like)

Further genes annotated to more specific terms (219):
LCP1, PLS3, AIF1L, ACTC1, ARPC1A, RHOA, WHAMM, LMO7, MYO5C, TPM1, MYO1H, RTKN, PPP1R19L, TMOD2, MYOZ2, JMY, SHROOM3, TNFAIP1, TRPV3, PROX1, TRPV4, MYOM2, MYO1E, WDR1, SHROOM2,
FSCN1, MYBPC2, ACTG1L, A0A8V0Y4F9, EPB41L4B, PPP1R9A, INPPL1A, CATIP, GAS2L2, ANLN, MYO6, ARPC4, RLTPR, CAPN3, MYLK3, EPB41L1, MYOM3, A0A8V0ZRK3, VASP, VIL1, EVL, CDC42BPB, ACTB, ARPC1B, SVIL,
BBS5, TNNT3, RHOV, CGNL1, PDGFRB, HCLS1, SIX5, CASQ2, LMOD3, LMOD1, MYBPC3, CCDC53, TPM2, ARF6, EPB41L2, CARMIL1, GHSR, DBN1, RFLNA, LIMA1, ERMN, BLOC1S6, SCIN, ARHGAP12, MYBPHL,
CORO6, TMOD1, WIPF3, LOC121108491, SRCIN1, MYH11, FSCN2, MYH10, NEBL, DBNL, CORO2B, CFLAR, CNN1, ELMO3, FLII, WASL, RFLNB, AQP1, MYO1C, TTC17, ALKBH4, CAP1, TAGLN3, BAIAP2, KRT24,
SH3BP1, MYOZ1, PLS1, LUZP1, SETD3, ARPC5L, CSRP1, RHOF, MYO1B, IQGAP2, CNN2, RND3, ARPC5, MYOM1, SHROOM1, ILK, RAC2, RHOH, LIMD2, FAM107A, EPB41L5, SWAP70, EPB41, WASHC5, EFHD2,
ARHGAP36, EMP2, ARPC2, IQGAP3, KRT8, NRAP, RND2, KPTN, TMSB4X, PTK2, LLGL2, NEURL2, BAIAP2L2, LOC107050773, BAIAP2L1, GHRL, MYO5A, TAGLN2, RHOD, LOC107056274, RHOBTB1, SRC, PCLO, MYPN, CORO2A,
COBL, DSTN, CUL3, PGM5, TPM4, LLGL1, SPIRE1L, CD2AP, LOC107051449, A0A8V1A154, RAC1, LOC107056280, MYL9, ARHGAP6, PPP1R19B, NCKAP1, ACTG1, MARCKS, EPB41L3, ARHGAP25, ENAH, BCAR1, CAPG, CSRP3, TMSB15B,
DPYSL3, TWF2, A0A8V0YA44, CFL2, ARPC3, ANKRD1, DLG1, LIMCH1, TCAP, AQP2, MYO19, NCKAP1L, RHOC, HIP1R, RHOG2, ITGB5, SH3KBP1, MYL6, ACTR2, VILL, A0A8V1AAM6, RHOU, ARHGEF2, MYO1F, SAMD14,
ACTR3, ROCK2, IGFN1, ESPN, TNNT2, A0A8V0Y055, CNN3, MYO1A, MYO5B, RACGAP1, HIP1, ACTA1, WASHC1, MYO1G, A0A8V0ZUU8, CALD1, PACSIN1, NEB, TMSB4B
